positive regulation of DNA damage response, signal transduction by p53 class mediator
Canis lupus familiaris, Gene Ontology annotations

Any process that activates, maintains or increases the rate of the cascade of processes induced by the cell cycle regulator phosphoprotein p53, or an equivalent protein, in response to the detection of DNA damage.

Identifier: GO:0043517
Synonyms: positive regulation of p53 induced by DNA damage response; up regulation of DNA damage response, signal transduction by p53 class mediator; up-regulation of DNA damage response, signal transduction by p53 class mediator; upregulation of DNA damage response, signal transduction by p53 class mediator
Parent terms: is a regulation of DNA damage response, signal transduction by p53 class mediator; is a positive regulation of signal transduction by p53 class mediator
Regulates: positively regulates DNA damage response, signal transduction by p53 class mediator
Aspect: biological process
Evidence codes: IEA electronic annotation

Genes annotated directly: involved in, IEA (10):
DDX5, ZNHIT1, SPRED2, ANKRD1, ATM, PMAIP1, EEF1E1, ATR, PLA2R1, SPRED1
